malate metabolic process
Pseudomonas aeruginosa PAO1, Gene Ontology annotations

The chemical reactions and pathways involving malate, the anion of hydroxybutanedioic acid, a chiral hydroxydicarboxylic acid. The (+) enantiomer is an important intermediate in metabolism as a component of both the TCA cycle and the glyoxylate cycle.

Identifier: GO:0006108
Synonyms: malate metabolism
Parent terms: is a dicarboxylic acid metabolic process
Aspect: biological process
Evidence codes: IBA biological aspect of ancestor

Genes annotated directly (1):
- fumC1 (fumarate hydratase): involved in, IBA
